# peptide-methionine (S)-S-oxide reductase activity

Organism: Saccharomyces cerevisiae S288C
Source: Gene Ontology annotations
Aspect: molecular function
Evidence codes: IBA biological aspect of ancestor; IDA direct assay; IEA electronic annotation; IMP mutant phenotype

Catalysis of the reaction: L-methionyl-[protein] + [thioredoxin]-disulfide + H2O = L-methionyl-(S)-S-oxide-[protein] + [thioredoxin]-dithiol.

Genes annotated directly (1):
- MXR1 (peptide-methionine-S-sulfoxide reductase): enables, IDA PMID:15141092; IMP PMID:15141092; IDA PMID:9275166; IMP PMID:9275166; 2 more

Identifier: GO:0008113
Synonyms: methionine sulfoxide (protein) reductase activity; peptide-methionine-(S)-S-oxide reductase activity; protein-methionine-S-oxide reductase activity
Parent terms: is a oxidoreductase activity, acting on a sulfur group of donors, disulfide as acceptor; is a catalytic activity, acting on a protein
